GO term: negative regulation of nuclear-transcribed mRNA catabolic process, deadenylation-dependent decay
Species: Mus musculus
Database: Gene Ontology annotations
Description: Any process that stops, prevents or reduces the frequency, rate or extent of nuclear-transcribed mRNA catabolic process, deadenylation-dependent decay.
Identifier: GO:1900152
Synonyms: down regulation of deadenylation-dependent mRNA decay; down regulation of mRNA breakdown, deadenylation-dependent decay; down regulation of mRNA catabolic process, deadenylation-dependent; down regulation of mRNA catabolic process, deadenylylation-dependent; down regulation of mRNA catabolism, deadenylation-dependent; down regulation of mRNA catabolism, deadenylylation-dependent
Parent terms: is a regulation of nuclear-transcribed mRNA catabolic process, deadenylation-dependent decay; is a negative regulation of mRNA catabolic process
Regulates: negatively regulates nuclear-transcribed mRNA catabolic process, deadenylation-dependent decay
Child terms with annotated genes: negative regulation of nuclear-transcribed mRNA poly(A) tail shortening (3)
Aspect: biological process
Evidence codes: IEA electronic annotation; ISO sequence orthology

Genes annotated directly: involved in, ISO (4):
Dhx9, Hnrnpd, Paip1, Syncrip

Genes annotated directly: involved in, IEA; ISO (4):
- Csde1 (cold shock domain containing E1, RNA binding)
- Ybx1 (Y box protein 1)
- Hnrnpu (heterogeneous nuclear ribonucleoprotein U)
- Igf2bp1 (insulin-like growth factor 2 mRNA binding protein 1)

Further genes annotated to more specific terms (3):
Tob1, Tent4b, Tent4a
